# increased transcription from MCB promoter

Organism: Schizosaccharomyces pombe
Source: PomBase single-locus phenotype annotations

A cellular process phenotype observed in the vegetative growth phase of the life cycle in which transcription from a promoter that contains one or more MluI cell cycle box factor elements (MCBs) occurs to a greater extent than normal.

Genes whose perturbation gives this phenotype (27):
- rad52 (DNA recombination mediator Rad52 (previously Rad22)): rad52delta (deletion, reporter gene assay) PMID:26890608
- exo70 (exocyst complex subunit Exo70): exo70delta (deletion, reporter gene assay) PMID:26890608
- adg3 (beta-glucosidase Adg3): adg3delta (deletion, reporter gene assay) PMID:26890608
- nrm1 (protein nrm1): nrm1delta (deletion, reporter gene assay) PMID:26890608
- sol1 (SWI/SNF complex subunit Sol1): sol1delta (deletion, reporter gene assay) PMID:26890608
- res2 (MBF transcription factor complex subunit Res2): res2delta (deletion, reporter gene assay) PMID:26890608
- sgf73 (SAGA complex deubiquitinating submodule subunit Sgf73): sgf73delta (deletion, reporter gene assay) PMID:26890608
- gpd3 (glyceraldehyde 3-phosphate dehydrogenase Gpd3): gpd3delta (deletion, reporter gene assay) PMID:26890608
- agn1 (cell wall glucan endo-1,3-alpha-glucosidase Agn1): agn1delta (deletion, reporter gene assay) PMID:26890608
- res1 (MBF transcription factor complex subunit Res1): res1delta (deletion, reporter gene assay) PMID:26890608
- mbx1 (DNA-binding transcription factor, MADS-box Mbx1): mbx1delta (deletion, reporter gene assay) PMID:26890608
- csn2 (COP9/signalosome complex subunit Csn2): csn2delta (deletion, reporter gene assay) PMID:26890608
- pmr1 (P-type calcium transport ATPase Pmr1): pmr1delta (deletion, reporter gene assay) PMID:26890608
- pdc2 (topoisomerase II-associated deadenylation-dependent mRNA-decapping factor): pdc2delta (deletion, reporter gene assay) PMID:26890608
- pof3 (F-box protein Pof3): pof3delta (deletion, reporter gene assay) PMID:26890608
- arv1 (Arv1-like family protein Arv1): arv1delta (deletion, reporter gene assay) PMID:26890608
- exo2 (exonuclease II Exo2): exo2delta (deletion, reporter gene assay) PMID:26890608
- lac1 (sphingosine N-acyltransferase Lac1): lac1delta (deletion, reporter gene assay) PMID:26890608
- cdt2 (WD repeat protein Cdt2): cdt2delta (deletion, reporter gene assay) PMID:26890608
- hst4 (histone deacetylase, Sirtuin family, NAD-dependent Hst4): hst4delta (deletion, reporter gene assay) PMID:26890608
- shd1 (Sla1 family protein Shd1): shd1delta (deletion, reporter gene assay) PMID:26890608
- atp18 (F0-ATPase subunit J): atp18delta (deletion, reporter gene assay) PMID:26890608
- tda3 (FAD-dependent amino acid oxidase): btn3delta (deletion, reporter gene assay) PMID:26890608
- yox1 (MBF complex corepressor Yox1): yox1delta (deletion, reporter gene assay) PMID:26890608; yox1delta (deletion, transcript expression level) PMID:19714215
- ddb1 (protein Ddb1): ddb1delta (deletion, reporter gene assay) PMID:26890608
- uge1 (UDP-glucose 4-epimerase Uge1): uge1delta (deletion, reporter gene assay) PMID:26890608
- csn1 (COP9/signalosome complex subunit Csn1): csn1delta (deletion, reporter gene assay) PMID:26890608

Identifier: FYPO:0000239
Synonyms: increased transcription from MCB promoter during vegetative growth
Parent terms: is a increased transcription during vegetative growth
